Organism: Homo sapiens
Source: ChEA3 tissue library, cervix
Content: genes co-expressed with the factor in samples of this tissue

Co-expressed genes (300):
CCDC30 KCNK6 SLFN12L ZC3H12D KCNJ6 BCAS4 WTIP CD6 A1BG PLEKHM1P1 ASPA C15orf40 OPRD1 HINFP PDE6A KLRD1 ORAI2 TSLIG3C GABPB2 RILPL1 MYO1F SAG SLC2A5 SPN PLXDC1
ZNF264 ALG11 SLC52A1 TRIM73 ABCC6 IKZF3 CCDC125 ITK TTC7B AP4S1 XAF1 TMEM106A LAT2 OPA3 KCNB1 CD8A CCL16 KCNA7 FAM221A KLF8 SAR1B NIBAN3 SEC14L6 CPAMD8 PPM1K
IGHVII-30-43 LYPD5 FBXO27 TAF8 PGPEP1 CASP10 PPP1R13B CTD-2554C21.2 MTRFR MR1 MZB1 RP11-229P13.2 IRF1 CNKSR3 RUBCN SYTL1 TOGARAM2 CYTH4 CCDC69 GLB1L3 MX2 UPK3BL1 NFATC2 TCF7 XPNPEP3
HLA-DQA1 METTL2B TCF23 SSTR2 ZNF506 FUT2 TMEM266 ZNF793 ZNF554 LRTOMT CD209 FBXL18 KIAA2012 CHRNA7 HELB SPATA6L SLC35E3 ZBTB8B ZNF26 ZNF713 GFOD2 LRRC57 FHIT TMEM116 UGT1A1
ZC3H11D MPLKIP REL GTF2IRD2 USHBP1 ZNF716 NWD1 SCLT1 RINL ZNF552 ATP1A4 CDKAL1 SLC27A5 STPG1 CA5A MBD5 RP11-58E21.1 ANKRD44 PDCD6IPP2 AMD1P4 ADGB CCDC24 HNRNPA1P54 CAPS DNAH7
UNC13C SIRT2 AL023806.1 ST6GALNAC2 DHODH HYPK PROSER3 DOCK8 TSPAN10 DMC1 LY6G5C SULT2A1 SLC30A2 SNX29P2 KCNG4 RASEF SH3BP2 INPP5B ZNF101 SLC60A1 C2orf81 ZNF677 PCDHGA8 SLC11A1 SACK1F
HYKK KCNV1 ABHD1 CEACAM1 PCDHA4 ST8SIA5 RSPH3 CFLAR C2orf92 RPS6KA5 PRSS27 NOS2P3 PCDH11X ADAMTSL3 ILKAP HTRA4 TRPV3 RNF115 ZNF490 PPP5D1P TMEM192 KLHL35 ZC3H8 CABP4 KIAA1328
ZNF470 SNX22 XKR9 VPS53 KIRREL3 ZSWIM7 RP1L1 C2 CRIPTO CHST12 SIGLEC10 RP4-701O16.5 PAAF1 PLEKHM1 PEX26 CEP112 RP11-849H4.2 RP11-2I17.1 CGAS ACSM2B GUSBP3 RPP14 CNTNAP2 CFAP221 GPR157
LIN28A AC111200.2 ZNF556 ZNF429 ZNF814 C4orf36 AC009967.3 LRCH3 ZNF8 TMEM213 RAB21 VAV1 CTB-134H23.3 SCN3B ATP6V0D2 THEMIS ATP9B CYP2B6 USP9Y CENATAC TFDP2 ZNHIT1 EP400P1 METTL21A ZNF670-ZNF695
IRAK1BP1 SH2D3A TRAPPC2 CIITA BDH1 NMUR1 PPP1R12B POLR2J3 AS3MT ZNF826P ZNF99 CECR2 SLC51A ZNF383 FAM131A RPH3A CCDC38 GBP4 RP11-648O15.1 DRC9 FANCD2OS PLA2G4C PTPN2 CYB5R4 SULT1C2
AC008810.1 AL135745.1 SLC24A4 RP11-286N22.8 FER1L4 ST3GAL2 GREB1 ZNF430 DACT3 MCF2L2 ARHGAP30 ADGRF1 HTN1 ZNF788P NEDD4 KBTBD12 ZFP36 GPR137C CCDC157 ADGRD2 AC092933.4 KCND3 TBC1D32 SPDYE16 BCAS3
PGM5P2 PARP15 ZNF835 ZNF829 ACP3 TRMT10B BNIP3P37 SEPTIN14 CALCOCO2 RAB36 RP5-1000K24.2 CYP1A2 SFXN5 CLN3 CRACR2A DZANK1 RP3-499B10.3 SLC34A2 MSANTD1 CFAP97D1 RGPD5 MITD1 JAK3 TMEM130 SLC37A2

Transcription factor: POU2AF1 (POU class 2 homeobox associating factor 1)
